# PMC4627227-oncotarget-06-17938-s002.xlsx-Down Intersect-Gene Symbol

Organism: Homo sapiens
Source: Enrichr library Rummagene signatures
Set type: gene sets mined from supplementary tables of open-access papers
Resource: https://rummagene.com/

Labelled down (105):
- ADRA1D (adrenoceptor alpha 1D)
- ADRA2C (adrenoceptor alpha 2C)
- ANKRD9 (ankyrin repeat domain 9)
- APH1A (aph-1A gamma-secretase subunit)
- ATP5MC2 (ATP synthase membrane subunit c locus 2)
- CACYBP (calcyclin binding protein)
- CAMK1 (calcium/calmodulin dependent protein kinase I)
- CCDC18 (coiled-coil domain containing 18)
- CCDC78 (coiled-coil domain containing 78)
- CDC7 (cell division cycle 7)
- CEP83 (centrosomal protein 83)
- CERKL (CERK like autophagy regulator)
- CHCHD5 (coiled-coil-helix-coiled-coil-helix domain containing 5)
- COX6A1 (cytochrome c oxidase subunit 6A1)
- ELOF1 (elongation factor 1)
- EMC6 (ER membrane protein complex subunit 6)
- ERI3 (ERI1 exoribonuclease family member 3)
- ETFB (electron transfer flavoprotein subunit beta)
- FGD4 (FYVE, RhoGEF and PH domain containing 4)
- GIPC1 (GIPC PDZ domain containing family member 1)
- GPRASP1 (G protein-coupled receptor associated sorting protein 1)
- GTSE1 (G2 and S-phase expressed 1)
- H4C1 (H4 clustered histone 1)
- H4C11 (H4 clustered histone 11)
- H4C12 (H4 clustered histone 12)
- H4C13 (H4 clustered histone 13)
- H4C14 (H4 clustered histone 14)
- H4C15 (H4 clustered histone 15)
- H4C16 (H4 histone 16)
- H4C2 (H4 clustered histone 2)
- H4C3 (H4 clustered histone 3)
- H4C4 (H4 clustered histone 4)
- H4C5 (H4 clustered histone 5)
- H4C6 (H4 clustered histone 6)
- H4C8 (H4 clustered histone 8)
- H4C9 (H4 clustered histone 9)
- HYPK (huntingtin interacting protein K)
- IFI27 (interferon alpha inducible protein 27)
- IFI27L1 (interferon alpha inducible protein 27 like 1)
- IFI27L2 (interferon alpha inducible protein 27 like 2)
- IFT57 (intraflagellar transport 57)
- KIF20B (kinesin family member 20B)
- KRTAP4-11 (keratin associated protein 4-11)
- KRTAP4-12 (keratin associated protein 4-12)
- KRTAP4-6 (keratin associated protein 4-6)
- KRTAP4-7 (keratin associated protein 4-7)
- LIMD2 (LIM domain containing 2)
- LRP4 (LDL receptor related protein 4)
- MAB21L1 (mab-21 like 1)
- MAP2K3 (mitogen-activated protein kinase kinase 3)
- MEAK7 (MTOR associated protein MEAK7)
- MID1 (midline 1)
- MNS1 (meiosis specific nuclear structural 1)
- MRAP (melanocortin 2 receptor accessory protein)
- MRPL46 (mitochondrial ribosomal protein L46)
- MYB (MYB proto-oncogene, transcription factor)
- NAA15 (N-alpha-acetyltransferase 15, NatA auxiliary subunit)
- NDUFS6 (NADH:ubiquinone oxidoreductase subunit S6)
- NEFM (neurofilament medium chain)
- NUCLEOLIN (nucleolin multifunctional protein)
- NUDT10 (nudix hydrolase 10)
- NUDT11 (nudix hydrolase 11)
- OXLD1 (oxidoreductase like domain containing 1)
- PDE1A (phosphodiesterase 1A)
- PFDN6 (prefoldin subunit 6)
- PFN1 (profilin 1)
- PKMYT1 (protein kinase, membrane associated tyrosine/threonine 1)
- PLA2G4A (phospholipase A2 group IVA)
- PLCB1 (phospholipase C beta 1)
- POLR2F (RNA polymerase II, I and III subunit F)
- PPM1L (protein phosphatase, Mg2+/Mn2+ dependent 1L)
- PTRH1 (peptidyl-tRNA hydrolase 1 homolog)
- PTTG1 (PTTG1 regulator of sister chromatid separation, securin)
- PTTG2 (pituitary tumor-transforming 2)
- PTTG3P (pituitary tumor-transforming 3, pseudogene)
- RANGRF (RAN guanine nucleotide release factor)
- RPGRIP1L (RPGRIP1 like)
- RPL14 (ribosomal protein L14)
- RPL23 (ribosomal protein L23)
- RPL27 (ribosomal protein L27)
- RPL29 (ribosomal protein L29)
- RPL35A (ribosomal protein L35a)
- RPL37 (ribosomal protein L37)
- RPL37A (ribosomal protein L37a)
- RPL37AP8 (ribosomal protein L37a pseudogene 8)
- RPL38 (ribosomal protein L38)
- RPL8 (ribosomal protein L8)
- RPS19 (ribosomal protein S19)
- RPS24 (ribosomal protein S24)
- RPS27A (ribosomal protein S27a)
- SCIN (scinderin)
- SLC12A9 (solute carrier family 12 member 9)
- SLC43A1 (solute carrier family 43 member 1)
- SNRNP40 (small nuclear ribonucleoprotein U5 subunit 40)
- SNRPD3 (small nuclear ribonucleoprotein D3 polypeptide)
- SOCS2 (suppressor of cytokine signaling 2)
- SP110 (SP110 nuclear body protein)
- SSBP1 (single stranded DNA binding protein 1)
- SUPT4H1 (SPT4 homolog, DSIF elongation factor subunit)
- THSD7A (thrombospondin type 1 domain containing 7A)
- TJP2 (tight junction protein 2)
- TMEM200B (transmembrane protein 200B)
- TRIAP1 (TP53 regulated inhibitor of apoptosis 1)
- TRIM46 (tripartite motif containing 46)
- VPS33B (VPS33B late endosome and lysosome associated)

Study: PMC4627227
